HP_PULMONARY_CARCINOID_TUMOR
Homo sapiens, MSigDB 2026.2.Hs, Human Phenotype Ontology

Pulmonary carcinoid tumor. A malignant neuroendocrine tumor of the lung. According to histopathologic criteria (WHO 2004), carcinoids are divided into four groups i.e. typical and atypical carcinoids, large cell neuroendocrine carcinoma and small cell lung carcinoma. [https://orcid.org/0000-0002-0736-9199, PMID:21043816, PMID:24179657]

Exact source: HP:0030445

Members (6):
CDKN1B, LMNA, SDHD, ATRX, CDKN2B, MEN1
